# citrate (Si)-synthase activity (GO:0004108)

Organism: Mus musculus
Source: miEAA, GO Annotations indirect mature

microRNAs (2):
mmu-miR-122-5p, mmu-miR-26a-5p
